Relations of Homo sapiens SLIT2 in curated interaction databases, through Pathway Commons

SLIT2 interacts with ANKRD12 (BioGRID) [PMID 26186194, 28514442, 33961781]; APEX1 (BioGRID) [PMID 28986522]; BRD2 (BioGRID) [PMID 31753913]; BRD7 (BioGRID) [PMID 30940648]; C1QTNF7 (BioGRID) [PMID 33961781]; CANX (BioGRID) [PMID 35271311]; CCDC8 (BioGRID) [PMID 24711643]; CCL3 (BioGRID) [PMID 33961781]; CLEC4D (BioGRID) [PMID 34709727]; CSNK1E (BioGRID) [PMID 24981860]; CUL3 (BioGRID) [PMID 35563538]; DEFA1 (IntAct/BioGRID) [PMID 28514442, 33961781]; DEFA1B (IntAct/BioGRID) [PMID 28514442, 33961781]; DPP4 (BioGRID) [PMID 34709727]; ETS1 (IntAct) [PMID 20195357]; EXOSC2 (IntAct/BioGRID) [PMID 27173435]; EXOSC4 (IntAct/BioGRID) [PMID 27173435]; EXOSC7 (IntAct/BioGRID) [PMID 27173435]; EXOSC9 (IntAct/BioGRID) [PMID 27173435]; FBXO2 (BioGRID) [PMID 33961781]; GLI4 (BioGRID) [PMID 33961781]; GPC1 (BioGRID/HPRD) [PMID 11375980]; HOXA1 (IntAct/BioGRID) [PMID 21653829]; HSCB (IntAct/BioGRID) [PMID 28380382]; IFITM1 (BioGRID) [PMID 34709727].
SLIT2 interacts with KPNA1 (BioGRID) [PMID 33961781]; LMBR1L (BioGRID) [PMID 31073040]; LRRC47 (IntAct/BioGRID) [PMID 27173435]; LUM (IntAct/BioGRID) [PMID 27173435]; MKRN2 (BioGRID) [PMID 32460013]; MSMB (BioGRID) [PMID 33961781]; MYC (IntAct/BioGRID) [PMID 17314511]; NOTCH2 (BioGRID) [PMID 33961781]; NPM1 (BioGRID) [PMID 35271311]; OGT (BioGRID) [PMID 32994395]; PDGFRA (BioGRID) [PMID 33961781]; PIP4K2A (BioGRID) [PMID 24981860]; POC5 (IntAct) [PMID 35709258]; PRG3 (IntAct/BioGRID) [PMID 28514442, 33961781]; PRICKLE3 (IntAct/BioGRID) [PMID 28514442]; PTCH1 (BioGRID) [PMID 26186194]; RARA (BioGRID) [PMID 35271311]; RNF208 (BioGRID) [PMID 31862882]; ROBO1 (IntAct/DIP/HPRD) [PMID 10102268, 17848514]; ROBO2 (HPRD) [PMID 10102268]; ROBO4 (BioGRID) [PMID 12941633]; RPS21 (BioGRID) [PMID 24981860]; RSRC1 (IntAct/BioGRID) [PMID 27173435]; SCGB2A2 (BioGRID) [PMID 33961781]; SEC61B (BioGRID) [PMID 34079125].
SLIT2 interacts with ST14 (BioGRID) [PMID 33961781]; STAU1 (BioGRID) [PMID 36232890]; TMPRSS2 (BioGRID) [PMID 34709727]; TMPRSS4 (BioGRID) [PMID 34709727]; TP53BP1 (IntAct/BioGRID) [PMID 24981860]; UBC (BioGRID) [PMID 23314748]; USP7 (BioGRID) [PMID 36243803]; ZCCHC10 (BioGRID) [PMID 33961781].